Lactic Acidemia
Homo sapiens, Harmonizome dataset DisGeNET Gene-Phenotype Associations

Link: https://www.disgenet.org/browser/0/1/0/C0347959
Set type: phenotype
Association: gene-phenotype associations curated from genetic association studies
Measurement: genetic association by data aggregation from genome-wide association and other genetic association studies

Genes (12):
- TTPA (alpha tocopherol transfer protein)
- TPP1 (tripeptidyl peptidase 1)
- DLD (dihydrolipoamide dehydrogenase)
- PC (pyruvate carboxylase)
- FBXL4 (F-box and leucine rich repeat protein 4)
- ACD (ACD shelterin complex subunit and telomerase recruitment factor)
- TFAM (transcription factor A, mitochondrial)
- UCN (urocortin)
- MRPS7 (mitochondrial ribosomal protein S7)
- NDUFS6 (NADH:ubiquinone oxidoreductase subunit S6)
- ACADM (acyl-CoA dehydrogenase medium chain)
- NDUFA11 (NADH:ubiquinone oxidoreductase subunit A11)
